Glutamatergic cerebellar nuclei late (glucn late), Brain
Mus musculus, singleCellBase

Papers: Resolving medulloblastoma cellular architecture by single-cell genomics
Tissue: Brain

Markers, PMID 31341285 (2):
- Lmx1a (LIM homeobox transcription factor 1 alpha)
- Meis2 (Meis homeobox 2)
